GO term: tRNA-guanine transglycosylase complex
Species: Mus musculus
Database: Gene Ontology annotations
Description: A protein complex that catalyzes the base-exchange of a guanine residue with queuine at the wobble position of the anticodon of tRNAs. The eukaryotic tRNA-guanine transglycosylase exists as a heterodimer of a catalytic subunit (QTRT1 in humans) and an accessory subunit (QTRT2 in humans), whereas the bacterial enzyme is homodimeric.
Identifier: GO:0120507
Synonyms: queuine tRNA-ribosyltransferase complex; TGT
Parent terms: is a transferase complex
Aspect: cellular component
Evidence codes: IEA electronic annotation; ISO sequence orthology

Genes annotated directly (2):
- Qtrt1 (queuine tRNA-ribosyltransferase catalytic subunit 1): part of, IEA; ISO
- Qtrt2 (queuine tRNA-ribosyltransferase accessory subunit 2): part of, IEA; ISO
